Organism: Homo sapiens
Source: Harmonizome dataset Reactome Pathways 2014
Set type: pathway

Genes (42):
- GLS2 (glutaminase 2)
- SLC6A11 (solute carrier family 6 member 11)
- STXBP1 (syntaxin binding protein 1)
- SLC1A7 (solute carrier family 1 member 7)
- SLC1A6 (solute carrier family 1 member 6)
- ALDH5A1 (aldehyde dehydrogenase 5 family member A1)
- SNAP25 (synaptosome associated protein 25)
- RIMS1 (regulating synaptic membrane exocytosis 1)
- VAMP2 (vesicle associated membrane protein 2)
- STX1A (syntaxin 1A)
- PPFIA4 (PPFI scaffold protein A4)
- UNC13B (unc-13 homolog B)
- GAD1 (glutamate decarboxylase 1)
- TSPOAP1 (TSPO associated protein 1)
- PPFIA1 (PPFI scaffold protein A1)
- MAOA (monoamine oxidase A)
- SLC17A7 (solute carrier family 17 member 7)
- GAD2 (glutamate decarboxylase 2)
- SLC1A1 (solute carrier family 1 member 1)
- CHAT (choline O-acetyltransferase)
- PPFIA2 (PPFI scaffold protein A2)
- SLC6A1 (solute carrier family 6 member 1)
- SLC22A1 (solute carrier family 22 member 1)
- HSPA8 (heat shock protein family A (Hsp70) member 8)
- DNAJC5 (DnaJ heat shock protein family (Hsp40) member C5)
- SLC22A2 (solute carrier family 22 member 2)
- SLC38A2 (solute carrier family 38 member 2)
- SLC6A13 (solute carrier family 6 member 13)
- SYN2 (synapsin II)
- SLC18A2 (solute carrier family 18 member A2)
- SYN3 (synapsin III)
- SYN1 (synapsin I)
- CPLX1 (complexin 1)
- ABAT (4-aminobutyrate aminotransferase)
- SLC6A12 (solute carrier family 6 member 12)
- SLC5A7 (solute carrier family 5 member 7)
- RAB3A (RAB3A, member RAS oncogene family)
- SLC18A3 (solute carrier family 18 member A3)
- SYT1 (synaptotagmin 1)
- GLS (glutaminase)
- PPFIA3 (PPFI scaffold protein A3)
- SLC32A1 (solute carrier family 32 member 1)

Set: Neurotransmitter Release Cycle
Link: http://www.reactome.org/PathwayBrowser/#/R-HSA-112310
